Curated Gene Ontology annotations of one organism
Evidence codes: EXP inferred from experiment; IDA direct assay; IMP mutant phenotype; IPI physical interaction; ISS sequence or structural similarity; TAS traceable author statement

cytoplasmic viral factory (cellular component, GO:0039714)
- P27958 (Genome polyprotein): located in, IDA PMID:26874015; located in, IDA PMID:26152585

endoplasmic reticulum-Golgi intermediate compartment membrane (cellular component, GO:0033116)
- P27958: located in, TAS

host cell Golgi apparatus (cellular component, GO:0044177)
- P27958: located in, IDA PMID:25122793

host cell cytoplasm (cellular component, GO:0030430)
- P27958: located in, IDA PMID:14524621; colocalizes with, IDA PMID:16033967; located in, IMP PMID:9514871

host cell cytosol (cellular component, GO:0044164)
- P27958: located in, IDA PMID:23667408; located in, IMP PMID:7769685

host cell endoplasmic reticulum (cellular component, GO:0044165)
- P27958: located in, IDA PMID:23667408; colocalizes with, IDA PMID:21559518; located in, IDA PMID:25122793

host cell endoplasmic reticulum membrane (cellular component, GO:0044167)
- P27958: located in, EXP PMID:11907211; located in, EXP PMID:15247283; located in, EXP PMID:11744739

host cell lipid droplet (cellular component, GO:0044186)
- P27958: located in, IDA PMID:25122793; located in, EXP PMID:9037030; located in, EXP PMID:11706032

host cell membrane (cellular component, GO:0033644)
- P27958: located in, IMP PMID:7769685; located in, IDA PMID:16530520

host cell mitochondrial membrane (cellular component, GO:0044191)
- P27958: located in, ISS

host cell mitochondrion (cellular component, GO:0033650)
- P27958: located in, EXP PMID:29039530; located in, ISS

host cell nucleus (cellular component, GO:0042025)
- P27958: located in, IDA PMID:14524621; located in, IMP PMID:9514871; located in, IMP PMID:12730672
- P0C045 (F protein): located in, IDA PMID:16876117

host cell perinuclear region of cytoplasm (cellular component, GO:0044220)
- P27958: colocalizes with, IDA PMID:16033967; located in, IDA PMID:12730672; located in, IDA PMID:14985081

host cell plasma membrane (cellular component, GO:0020002)
- P27958: located in, EXP PMID:27320856; located in, EXP PMID:11907211

host intracellular organelle (cellular component, GO:0033647)
- P27958: located in, IMP PMID:15846844

negative regulation of B cell proliferation (biological process, GO:0030889)
- P27958: involved in, IMP (has input UniProtKB:P60033) PMID:10400713

negative regulation of cytoskeleton organization (biological process, GO:0051494)
- P0C045: involved in, IDA PMID:16876117

negative regulation of defense response to virus by host (biological process, GO:0050689)
- P27958: involved in, TAS PMID:24263861

negative regulation of endoplasmic reticulum unfolded protein response (biological process, GO:1900102)
- P27958: involved in, IDA PMID:23667408

negative regulation of execution phase of apoptosis (biological process, GO:1900118)
- P27958: involved in, IMP PMID:14985081

negative regulation of interleukin-6 production (biological process, GO:0032715)
- P27958: involved in, IDA PMID:17567694

negative regulation of interleukin-6-mediated signaling pathway (biological process, GO:0070104)
- P27958: involved in, IMP PMID:20162731

negative regulation of protein secretion (biological process, GO:0050709)
- P27958: involved in, IDA (has input UniProtKB:P04114) PMID:16203724

negative regulation of toll-like receptor 2 signaling pathway (biological process, GO:0034136)
- P27958: involved in, IDA PMID:17567694

negative regulation of toll-like receptor 4 signaling pathway (biological process, GO:0034144)
- P27958: involved in, IDA PMID:17567694

negative regulation of toll-like receptor 7 signaling pathway (biological process, GO:0034156)
- P27958: involved in, IDA PMID:17567694

negative regulation of toll-like receptor 9 signaling pathway (biological process, GO:0034164)
- P27958: involved in, IDA PMID:17567694

negative regulation of transcription by RNA polymerase II (biological process, GO:0000122)
- P27958: involved in, IDA (has input UniProtKB:P55157) PMID:16203724

negative regulation of tumor necrosis factor-mediated signaling pathway (biological process, GO:0010804)
- P27958: involved in, IMP PMID:11821416

positive regulation of cell population proliferation (biological process, GO:0008284)
- P27958: involved in, IMP (has input UniProtKB:P04637) PMID:12730672; involved in, IMP (has input UniProtKB:O15350-1) PMID:12730672; involved in, IMP (has input UniProtKB:O15350-2) PMID:12730672

positive regulation of cytokinesis (biological process, GO:0032467)
- P27958: involved in, IMP PMID:15521019

positive regulation of gene expression (biological process, GO:0010628)
- P27958: involved in, IMP (has input UniProtKB:O00571) PMID:10074132

positive regulation of hexokinase activity (biological process, GO:1903301)
- P27958: involved in, IDA PMID:24390321

positive regulation of proteolysis (biological process, GO:0045862)
- P27958: involved in, IDA (has input UniProtKB:P27958-PRO_0000037573) PMID:7769685

positive regulation of secretion (biological process, GO:0051047)
- P27958: involved in, IDA PMID:16033967

positive regulation of translation (biological process, GO:0045727)
- P27958: involved in, IMP (has input UniProtKB:Q9Z2B5) PMID:12610133

positive regulation of tumor necrosis factor-mediated signaling pathway (biological process, GO:1903265)
- P27958: involved in, IDA (has input UniProtKB:P01375) PMID:11374864; involved in, IDA (has input UniProtKB:P39429) PMID:11374864

positive regulation of viral process (biological process, GO:0048524)
- P27958: involved in, IDA PMID:7769685

regulation of endoplasmic reticulum unfolded protein response (biological process, GO:1900101)
- P27958: involved in, IDA PMID:23667408

symbiont-mediated activation of host NF-kappaB cascade (biological process, GO:0085033)
- P27958: involved in, IDA PMID:11374864

symbiont-mediated perturbation of host cellular process (biological process, GO:0044068)
- P27958: involved in, IDA PMID:24390321

symbiont-mediated perturbation of host transcription (biological process, GO:0052026)
- P27958: involved in, IDA (has input UniProtKB:P02675) PMID:20162731; involved in, IMP (has input UniProtKB:P04637) PMID:12730672; involved in, IMP (has input UniProtKB:O15350-1) PMID:12730672

symbiont-mediated suppression of host JAK-STAT cascade via inhibition of STAT activity (biological process, GO:0039562)
- P27958: involved in, IDA PMID:15825084; involved in, IDA (has input UniProtKB:P42224) PMID:15825084

symbiont-mediated suppression of host JAK-STAT cascade via inhibition of host IRF9 activity (biological process, GO:0039560)
- P27958: involved in, IMP (has input UniProtKB:Q00978) PMID:17275127

symbiont-mediated suppression of host NF-kappaB cascade (biological process, GO:0085034)
- P27958: involved in, IDA (has input UniProtKB:P39429) PMID:11821416; involved in, IMP PMID:11821416

symbiont-mediated suppression of host RNAi-mediated antiviral immune response (biological process, GO:0140533)
- P27958: involved in, IMP (has input UniProtKB:Q9UPY3) PMID:18325616; involved in, IDA PMID:18325616

symbiont-mediated suppression of host apoptosis (biological process, GO:0033668)
- P27958: involved in, IDA (has input UniProtKB:Q9UHD4) PMID:12595532; involved in, IDA PMID:16530520

symbiont-mediated suppression of host cytoplasmic pattern recognition receptor signaling pathway via inhibition of MAVS activity (biological process, GO:0039545)
- P27958: involved in, TAS PMID:24263861

symbiont-mediated suppression of host innate immune response (biological process, GO:0052170)
- P27958: involved in, IMP PMID:20162731

symbiont-mediated suppression of host transcription (biological process, GO:0039653)
- P27958: involved in, IDA PMID:10702287

symbiont-mediated suppression of host translation (biological process, GO:0039604)
- P27958: involved in, IDA PMID:12610133

symbiont-mediated suppression of host translation initiation (biological process, GO:0039606)
- P27958: involved in, IDA PMID:10390359

symbiont-mediated suppression of host type I interferon-mediated signaling pathway (biological process, GO:0039502)
- P27958: involved in, IDA PMID:15825084; NOT involved in, IDA PMID:15825084; involved in, IMP (has input UniProtKB:P01563) PMID:17275127

translocation of peptides or proteins into host cell cytoplasm (biological process, GO:0044053)
- P27958: involved in, IMP (occurs in hepatocyte) PMID:25193851

viral budding from endoplasmic reticulum membrane (biological process, GO:0046762)
- P27958: involved in, IDA PMID:17257269

viral capsid assembly (biological process, GO:0019069)
- P27958: involved in, IDA PMID:15039539; involved in, IDA PMID:18992225

viral protein processing (biological process, GO:0019082)
- P27958: involved in, TAS PMID:24263861

5'-3' RNA polymerase activity (molecular function, GO:0034062)
- P27958: enables, EXP PMID:20729191

ATP hydrolysis activity (molecular function, GO:0016887)
- P27958: enables, IMP PMID:25193851; enables, EXP PMID:16397502; enables, EXP PMID:15269774

ATPase regulator activity (molecular function, GO:0060590)
- P27958: enables, IDA (has input UniProtKB:O00571) PMID:10074132

DEAD/H-box RNA helicase binding (molecular function, GO:0017151)
- P27958: enables, IPI with UniProtKB:O00571 PMID:20862261; enables, IPI with UniProtKB:P17844 PMID:15846844; enables, IPI with UniProtKB:Q9H6S0 PMID:21559518

MHC class I protein binding (molecular function, GO:0042288)
- P27958: enables, IPI with UniProtKB:Q95HD8 PMID:15846844

RNA binding (molecular function, GO:0003723)
- P27958: enables, IDA PMID:18992225

RNA-directed RNA polymerase activity (molecular function, GO:0003968)
- P27958: enables, IDA PMID:11922617

STAT family protein binding (molecular function, GO:0097677)
- P27958: enables, IPI with UniProtKB:P42224 PMID:17275127

Toll-like receptor 2 binding (molecular function, GO:0035663)
- P27958: enables, IMP PMID:15521019

complement binding (molecular function, GO:0001848)
- P0C045: enables, IPI with UniProtKB:P05156 PMID:16237761

enzyme binding (molecular function, GO:0019899)
- P27958: enables, IPI with UniProtKB:Q6P1N9 PMID:15846844; enables, IPI with UniProtKB:Q9Y680 PMID:15846844
- P0C045: enables, IPI with UniProtKB:P15907 PMID:16237761; enables, IPI with UniProtKB:P07858 PMID:16237761

heat shock protein binding (molecular function, GO:0031072)
- P27958: enables, IPI with UniProtKB:P10809 PMID:15846844

identical protein binding (molecular function, GO:0042802)
- P27958: enables, IPI with UniProtKB:P27958-PRO_0000037573 PMID:11119590; enables, IPI with UniProtKB:P27958-PRO_0000037573 PMID:12692242; enables, IPI with UniProtKB:P27958-PRO_0000037566 PMID:10721731

keratin filament binding (molecular function, GO:1990254)
- P27958: enables, IPI with UniProtKB:P05787 PMID:15846844; enables, IPI with UniProtKB:P05783 PMID:15846844; enables, IPI with UniProtKB:P08727 PMID:15846844

kinase binding (molecular function, GO:0019900)
- P27958: enables, IDA PMID:17616579; enables, IPI with UniProtKB:P42356 PMID:15607035

p53 binding (molecular function, GO:0002039)
- P27958: enables, IPI with UniProtKB:P04637 PMID:12730672

peptidase activity (molecular function, GO:0008233)
- P27958: enables, IDA PMID:15303969; enables, IDA PMID:7769699

protein binding (molecular function, GO:0005515)
- P27958: enables, IPI with UniProtKB:Q920L9 PMID:9557669; enables, IPI with UniProtKB:P02649 PMID:25122793; enables, IPI with UniProtKB:Q9Z2B5 PMID:23667408
- P0C045: enables, IPI with UniProtKB:Q9UHV9 PMID:16876117; enables, IPI with UniProtKB:Q63HM2 PMID:16237761; enables, IPI with UniProtKB:O75352 PMID:16237761

protein phosphatase binding (molecular function, GO:0019903)
- P27958: enables, IPI with UniProtKB:P24666 PMID:15846844

protein serine/threonine kinase inhibitor activity (molecular function, GO:0030291)
- P27958: enables, IDA (has input UniProtKB:P19525; part of symbiont-mediated suppression of host translation initiation) PMID:10390359

ribonucleoside triphosphate phosphatase activity (molecular function, GO:0017111)
- P27958: enables, EXP PMID:25551442; enables, EXP PMID:16397502; enables, EXP PMID:15269774

scavenger receptor binding (molecular function, GO:0005124)
- P27958: enables, IPI with UniProtKB:Q8WTV0 PMID:12356718

serine-type endopeptidase activity (molecular function, GO:0004252)
- P27958: enables, IDA PMID:8861917

serine-type peptidase activity (molecular function, GO:0008236)
- P27958: enables, IDA PMID:10570951

serpin family protein binding (molecular function, GO:0097655)
- P0C045: enables, IPI with UniProtKB:P01019 PMID:16237761; enables, IPI with UniProtKB:P05155 PMID:16237761

small GTPase binding (molecular function, GO:0031267)
- P0C045: enables, IPI with UniProtKB:P61106 PMID:16237761
- P27958: enables, IPI with UniProtKB:Q96BZ9 PMID:17686842

translation initiation factor binding (molecular function, GO:0031369)
- P27958: enables, IPI with UniProtKB:Q14240 PMID:11922617

zinc ion binding (molecular function, GO:0008270)
- P27958: enables, IDA PMID:8861917

zymogen binding (molecular function, GO:0035375)
- P0C045: enables, IPI with UniProtKB:O60844 PMID:16237761

Organism: Hepatitis C virus (isolate H77)
